# CHCHD3 (coiled-coil-helix-coiled-coil-helix domain containing 3)

Organism: Homo sapiens
Source: ChEA3 tissue library, all tissues
Content: genes co-expressed with the factor in samples of this tissue

Co-expressed genes (300):
NBEAL1, RPL41, RPL31, RPL9, HMGN2P4, RPS14, SNRPD2, RPLP1, RP4-613B23.5, RPL7, ATP5MJ, RPL36, UQCRH, RPS27, TMEM256, ATP5MF, ATP5MC2, TMEM258, RPL37A, COMMD6, RPL30, MTCO3P12, RP11-196G11.1, UBL5, SEM1,
MTATP8P2, TMA7, RPL34, NDUFA13, COXFA4, RP11-864I4.1, RPL36A, RPL21, RPL35A, NDUFS5, RPL37, RPL15, RPS3, NDUFB3, ELOB, COX6B1, RPL6, RPS29, ATP5PD, RPS19, CCDC167, SSBP1, FOXB1, ANKRD36BP1, ATP5PO,
TUBA1C, RPL11, COX8A, ROMO1, UQCR10, ATP5MF-PTCD1, PCLAF, PET100, BEX3, ATP5MG, H4C3, SNRPG, RPS28, POLR2I, COX7A2, PFDN5, SNRPC, TMSB4XP4, SNRPF, WDR54, TRMT112, RPLP2, NDUFA2, MUSTN1, SUMO2,
ANAPC11, TATDN1, MND1, RPS25, NME1, SARNP, RP11-371E8.4, CCDC51, POLR2G, BANF1, RPL23A, SNURF, FAU, TMEM132C, TOMM6, COX4I1, TMSB15B, PTMA, SMIM26, BUD31, RP11-79P5.10, SRP14, RPLP0, RPL13A, TCEAL9,
SNRPD1, TMSB15A, RBIS, SF3B6, COX7C, HSPE1, POLR2F, MRPL51, ATP5PF, UBE2T, RPS20, MRPL33, NDUFB4, TPRKB, LSM6, NDUFA12, RPL39, PSMA4, SNRPE, RPL18, OST4, RPS23, PSMB2, FMC1, ENY2,
PMS2P1, DPY30, ARL4A, CKS1B, NDUFA6, NDUFC1, HES1, CKS2, DHFR, SNRPB2, NDUFB6, MRPL20, RPS15, CTC-487M23.8, FOXA2, SOD1, EXOSC8, RPL32, RPS26, COX7A2L, THYN1, RPL22, RPL35, RPL18A, COX6C,
MYL6B, KLF2P2, DYNLT2B, EEF1A1, PHPT1, ATOX1, DNAJC19, RPS27L, ZNG1F, PSMB7, TOMM7, COX5B, NDUFA11, HIKESHI, POLR2L, RPS3A, HINT1, RPS10, IMMP1L, CTD-2616J11.11, ARL6IP1P3, SSB, BCCIP, RTRAF, HDDC2,
RAB13, H2AZ1, RPS13, RAD51AP1, CIAO2A, IGDCC3, NDUFS4, RPS27A, DPCD, MTATP8P1, EIF3K, SLC51A, RPS7, NDUFA1, LAMTOR2, C11orf58, RP11-231P20.6, BRK1, NDUFB1, LSM3, CTC-281F24.2, HMGB3, SOX2, CENPK, RPS17,
RPL23, CHCHD5, UBA52, NOP10, LSM5, POMP, TMEM14C, WDR83OS, RPL14P1, CNIH4, FAM162A, UQCRB, HMGB2, LMX1A, ATP5F1E, GINS2, PSMB5, RBX1, PRDX2, C19orf53, ACP1, UQCRQ, ATP5ME, TMEM97, NHP2,
GJB7, AC009413.2, RP11-977G19.10, CWC15, MTCO3P13, NEDD8, RPL6P2, PSMB1, MRPL13, TOMM5, RPAIN, OSTC, SERF2, SEC61G, RAN, LAMTOR4, RPA3, FZD10, RPL27A, COX16, CUTA, DGUOK, H3-3A, PSMA1, CTD-3214H19.4,
ZNF738, CETN3, RPL38, HTR2C, TMSB10, PAICS, TIMM23B, FKBP3, PDCD5, TIMM8B, DPM1, DAQB-143M3.10, SNRPD3, RPL7AP8, KIF18B, RRM1, MAD2L1, NDUFB2, STOML2, FAM229B, MT-ATP8, NDUFC2-KCTD14, RNASEH2A, IFTAP, PRDX6,
CSRP2, POLR2H, ATP6V1G1, GGCT, CENPN, MSX1, ATP5PB, OTX2, PIN4, RFC3, RPS11, SUMO1, RP11-613H2.2, KNOP1, ATP5F1C, PTCH1, CDC25C, PSMB6, TRAPPC2L, TMEM14B, NDUFA8, EMC3-AS1, DAD1, BTF3, GMNN
